absent sublingual gland
Mus musculus, Mouse Genome Informatics, Mammalian Phenotype annotations of single-gene genotypes

absence of the small mucin-producing salivary glands in the floor of the mouth beneath the tongue, anterior to the submandibular gland

Identifier: MP:0009526
Synonyms: absent Rivinus gland
Parent terms: is a abnormal sublingual gland morphology

Genes whose perturbation gives this phenotype (2):
- Rpgrip1l (Rpgrip1-like): Rpgrip1l<tm1a(EUCOMM)Wtsi>/Rpgrip1l<tm1a(EUCOMM)Wtsi>
- Sh3pxd2a (SH3 and PX domains 2A): Sh3pxd2a<tm1b(EUCOMM)Wtsi>/Sh3pxd2a<tm1b(EUCOMM)Wtsi>
